Gene list: Reading
Species: Homo sapiens
Database: Enrichr library PhenGenI Association 2021
Set type: genes mapped to variants associated with a trait
Resource: https://www.ncbi.nlm.nih.gov/gap/phegeni

Genes (42):
- ABCC13 (ATP binding cassette subfamily C member 13 (pseudogene))
- ADTRP (androgen dependent TFPI regulating protein)
- AKAP8P1 (A-kinase anchoring protein 8 pseudogene 1)
- ALOX5AP (arachidonate 5-lipoxygenase activating protein)
- ATP1A1 (ATPase Na+/K+ transporting subunit alpha 1)
- ATXN8OS (ATXN8 opposite strand lncRNA)
- CDH13 (cadherin 13)
- CDK1 (cyclin dependent kinase 1)
- DAZAP1 (DAZ associated protein 1)
- ENSAP2 (endosulfine alpha pseudogene 2)
- GPR37 (G protein-coupled receptor 37)
- HSP90AB2P (heat shock protein 90 alpha family class B member 2, pseudogene)
- HSPA13 (heat shock protein family A (Hsp70) member 13)
- JKAMPP1 (JNK1/MAPK8-associated membrane protein pseudogene 1)
- KLF6 (KLF transcription factor 6)
- LOC101927668
- LOC101927998
- LYPD5 (LY6/PLAUR domain containing 5)
- MAB21L3 (mab-21 like 3)
- MAGI2-AS3 (MAGI2 antisense RNA 3)
- MIR6078 (microRNA 6078)
- MPHOSPH6 (M-phase phosphoprotein 6)
- MTCL1P1 (MTCL1 pseudogene 1)
- NALF1 (NALCN channel auxiliary factor 1)
- NLRP3 (NLR family pyrin domain containing 3)
- NOS1AP (nitric oxide synthase 1 adaptor protein)
- OMA1 (OMA1 zinc metallopeptidase)
- OTOL1 (otolin 1)
- PITRM1-AS1 (PITRM1 antisense RNA 1)
- PRKCH (protein kinase C eta)
- PSMC1P8 (proteasome 26S subunit, ATPase 1 pseudogene 8)
- RBMX2P4 (RBMX2 pseudogene 4)
- RNA5SP156 (RNA, 5S ribosomal pseudogene 156)
- RNA5SP234 (RNA, 5S ribosomal pseudogene 234)
- RNU7-51P (RNA, U7 small nuclear 51 pseudogene)
- RPL26P21 (ribosomal protein L26 pseudogene 21)
- RPL7P40 (ribosomal protein L7 pseudogene 40)
- RPS2P31 (ribosomal protein S2 pseudogene 31)
- TACSTD2 (tumor associated calcium signal transducer 2)
- TMEM170B (transmembrane protein 170B)
- TOMM22P6 (TOMM22 pseudogene 6)
- UBL3 (ubiquitin like 3)
